Gene group: Clarins (CLRN)
Species: Homo sapiens
Database: HGNC gene groups
Identifier: HGNC group 1473
Parent terms: subgroup of Tetraspan junctional complex superfamily

Members (3):
- CLRN3 (clarin 3)
- CLRN1 (clarin 1)
- CLRN2 (clarin 2)
